Disease: Rh isoimmunization
Species: Rattus norvegicus
Database: Alliance of Genome Resources disease annotations
Identifier: DOID:4175
Synonyms: maternal alloimmunization; pregnancy induced alloimmunization; Rh incompatibility affecting management of mother
Parent terms: is a blood group incompatibility; is a hematopoietic system disease
Evidence codes: IEA electronic annotation

Associated genes (1):
- Rhd (Rh blood group, D antigen): implicated via orthology, IEA based on RHD (Hsa)
